Gene set: TXK human kinase ARCHS4 coexpression
Species: Homo sapiens
Database: Enrichr library ARCHS4 Kinases Coexp
Set type: genes whose expression correlates most with the named gene across public RNA-seq samples
Resource: http://amp.pharm.mssm.edu/archs4

Genes (299):
AC013264.1, AC241585.1, ACAP1, AD000671.6, ADCY7, AKAP13, AKNA, AL078584.1, AMFR, ANAPC16, ANKRD44, AOAH, APBB1IP, APOBEC3G, ARHGAP15, ARHGAP25, ARHGAP30, ARHGAP45, ARHGAP9, ARHGDIB, ARHGEF1, ARHGEF3, ATM, ATXN7, B2M,
BCL11B, BTG1, BTN3A1, BTN3A3, C11orf21, C16orf54, C1orf56, CARD11, CARD8, CASP8, CCDC88C, CD244, CD247, CD28, CD300A, CD3E, CD3G, CD48, CD5, CD53, CD6, CD69, CD7, CD96, CDC42SE1,
CDC42SE2, CH17-472G23.2, CLEC2D, CNOT6L, CTB-133G6.1, CTD-2140B24.4, CTD-2207O23.3, CTSW, CXCR4, CXorf65, CYLD, CYTH1, CYTIP, DAZAP2, DDX5, DEF6, DENND1C, DENND2D, DGKA, DHX58, DOCK10, DOCK11, DOCK2, DOCK8, DUSP1,
E2F3P1, EMB, ENTPD1, ERCC5, ETS1, EVI2B, EVL, FAM78A, FCMR, FES, FGD3, FLI1, FLT3LG, FOS, FYB1, FYN, GBP2, GIMAP1, GIMAP2, GIMAP4, GIMAP5, GIMAP6, GIMAP7, GIMAP8, GIT2,
GPR171, GPR174, GPR65, GPRIN3, GPSM3, GVINP1, GZMK, GZMM, HCLS1, HECA, HELB, HLA-E, HPSE, IKBKE, IKZF1, IKZF3, IL10RA, IL12RB1, IL16, IL22, IL27RA, IL2RB, IL2RG, IL32, IL7R,
IL9RP3, INPP4A, INPP5D, IPCEF1, IRAK4, IRF1, ITGA4, ITGAL, ITK, JAK1, JAK3, JAML, KLRC1, KLRC2, KLRC3, KLRC4, KLRC4-KLRK1, KLRD1, KLRF1, KLRK1, LAT, LCK, LCP1, LCP2, LDLRAP1,
LEF1, LIMD2, LPXN, LTB, LY9, MAP4K2, MBNL1, MCTP2, MEFV, MEI1, MOB3A, MTCYBP22, NCR2, NCR3, NFKBIA, NLRC3, NLRC5, NLRP1, OSTF1, OXNAD1, P2RY8, PARP8, PHF11, PIK3CD, PIK3CG,
PIK3IP1, PIP4K2A, POLM, PRF1, PRKCH, PSD4, PSMB9, PSTPIP1, PTGDR, PTPN22, PTPRC, PTPRCAP, PVRIG, PYHIN1, RAC2, RAPGEF6, RASA2, RASA3, RASAL3, RASGRP2, RASSF5, RBL2, RCAN3, RCBTB2, RCSD1,
RESF1, RGL4, RIPOR2, RNF125, RNF166, RNF168, RP11-1094M14.8, RP11-217O12.1, RP11-267J23.1, RP11-274E7.2, RP11-277P12.6, RP11-452D12.1, RP11-62H7.3, RP11-686D22.10, RP11-693N9.2, RP11-705C15.2, RP11-75L1.2, RPL32P33, RPS14P8, RRN3P1, RUNX3, SAMD3, SASH3, SCML4, SELL,
SELPLG, SEMA4D, SEPTIN1, SETP17, SH2D1B, SIDT1, SIRPG, SLA, SLC25A45, SLC7A5P1, SLFN12L, SLFN5, SMCHD1, SNX20, SORL1, SP100, SP110, SP140, SP140L, SSH2, STAT4, STK10, STK17B, STK38, STK4,
SYNRG, SYTL1, SYTL3, TAGAP, TAPBPL, TBC1D10C, TC2N, TCF7, TESPA1, THEMIS, TIGIT, TMC6, TMC8, TMEM154, TMEM156, TMEM63A, TMEM71, TMIGD2, TMSB4X, TNFRSF18, TNFSF13B, TRABD2A, TRAC, TRAF3IP3, TRANK1,
TRAT1, TRAV24, TRBC1, TRBC2, TRBV13, TRBV7-8, TRDC, TRIM14, TRIM38, TSC22D3, TSPAN32, TTC39B, TXNIP, UBASH3A, USP15, UTRN, WAS, WIPF1, XCL2, ZAP70, ZFP36, ZNF101, ZNF276, ZNF831
